Relations of Homo sapiens CTAG1A in curated interaction databases, through Pathway Commons

CTAG1A interacts with ACTN3 (IntAct/BioGRID) [PMID 32296183]; AIRIM (IntAct/BioGRID) [PMID 32296183]; ALOX15B (IntAct/BioGRID) [PMID 32296183]; ARHGEF28 (IntAct/BioGRID) [PMID 32296183]; ARHGEF5 (BioGRID) [PMID 33961781]; ATP1A4 (IntAct/BioGRID) [PMID 32296183]; BAG6 (IntAct/BioGRID) [PMID 32296183]; BEX1 (IntAct/BioGRID) [PMID 32296183]; BEX2 (IntAct/BioGRID) [PMID 32296183]; BLK (BioGRID) [PMID 33961781]; BMF (IntAct/BioGRID) [PMID 32296183]; BORCS8 (IntAct/BioGRID) [PMID 32296183]; C14orf119 (IntAct/BioGRID) [PMID 32296183]; CAMSAP1 (IntAct/BioGRID) [PMID 32296183]; CCDC116 (IntAct/BioGRID) [PMID 32296183]; CCHCR1 (IntAct/BioGRID) [PMID 32296183]; CDC37 (IntAct/BioGRID) [PMID 32296183]; CDKN2AIPNL (IntAct/BioGRID) [PMID 32296183]; CHCHD2 (IntAct/BioGRID) [PMID 32296183]; CSTF2T (IntAct/BioGRID) [PMID 32296183]; CYTH4 (IntAct/BioGRID) [PMID 32296183]; DDIT4L (IntAct) [PMID 32296183]; DDX19B (BioGRID) [PMID 33961781]; DESI1 (IntAct/BioGRID) [PMID 32296183]; DPYSL4 (BioGRID) [PMID 33961781].
CTAG1A interacts with EARS2 (BioGRID) [PMID 33961781]; FAM91A1 (BioGRID) [PMID 33961781]; FCHSD2 (IntAct/BioGRID) [PMID 32296183]; FLCN (BioGRID) [PMID 33961781]; FSD2 (IntAct/BioGRID) [PMID 32296183]; GATC (IntAct/BioGRID) [PMID 32296183]; GGT7 (BioGRID) [PMID 33961781]; GMIP (BioGRID) [PMID 33961781]; GNG13 (IntAct/BioGRID) [PMID 32296183]; GPSM3 (IntAct/BioGRID) [PMID 32296183]; GTF2I (IntAct/BioGRID) [PMID 32296183]; GUCD1 (IntAct/BioGRID) [PMID 32296183]; HCK (IntAct/BioGRID) [PMID 32296183]; HEMK1 (IntAct/BioGRID) [PMID 32296183]; HLA-A (BIND) [PMID 15004033]; HLA-DRB1 (HPRD) [PMID 11782380]; HLA-DRB3 (HPRD) [PMID 11782380]; HLA-DRB4 (HPRD) [PMID 11782380]; HLA-DRB5 (HPRD) [PMID 11782380]; HMG20A (IntAct) [PMID 32296183]; HNF4A (BIND) [PMID 14988562]; IFT140 (BioGRID) [PMID 33961781]; KIF26A (IntAct/BioGRID) [PMID 32296183]; KLHL38 (IntAct/BioGRID) [PMID 32296183]; LAMTOR1 (IntAct/BioGRID) [PMID 32296183].
CTAG1A interacts with LNPEP (IntAct/BioGRID) [PMID 32296183]; LONRF3 (IntAct/BioGRID) [PMID 32296183]; MAGEC1 (IntAct/BioGRID/HPRD) [PMID 17137291]; MAP1S (BioGRID) [PMID 33961781]; MARCHF7 (BioGRID) [PMID 33961781]; MEF2B (BioGRID) [PMID 32296183]; MEIS2 (IntAct/BioGRID) [PMID 32296183]; MGAT5B (BioGRID) [PMID 32296183]; MSGN1 (IntAct/BioGRID) [PMID 32296183]; NAB2 (IntAct/BioGRID) [PMID 32296183]; NCS1 (IntAct/BioGRID) [PMID 32296183]; NTAQ1 (IntAct/BioGRID) [PMID 32296183]; NUP62CL (BioGRID) [PMID 33961781]; P4HA3 (IntAct/BioGRID) [PMID 32296183]; PASK (BioGRID) [PMID 33961781]; PEF1 (IntAct/BioGRID) [PMID 32296183]; PER1 (BioGRID) [PMID 33961781]; PEX6 (BioGRID) [PMID 33961781]; PIH1D2 (IntAct/BioGRID) [PMID 32296183]; PNPLA2 (BioGRID) [PMID 33961781]; POLM (IntAct/BioGRID) [PMID 32296183]; PPOX (BioGRID) [PMID 33961781]; PRSS8 (BioGRID) [PMID 33961781]; PSMB1 (IntAct/BioGRID) [PMID 32296183]; RANBP10 (IntAct/BioGRID) [PMID 32296183].
CTAG1A interacts with REX1BD (IntAct/BioGRID) [PMID 32296183]; RPS27A (BioGRID) [PMID 33961781]; RSRC2 (IntAct/BioGRID) [PMID 32296183]; RTN4IP1 (IntAct/BioGRID) [PMID 32296183]; RUSC1 (IntAct/BioGRID) [PMID 32296183]; SBF1 (BioGRID) [PMID 33961781]; SEC14L4 (IntAct/BioGRID) [PMID 32296183]; SEC23IP (BioGRID) [PMID 33961781]; SGTA (IntAct/BioGRID) [PMID 32296183]; SGTB (IntAct/BioGRID) [PMID 32296183]; SIKE1 (IntAct/BioGRID) [PMID 32296183]; SLFN5 (BioGRID) [PMID 33961781]; SMG8 (BioGRID) [PMID 33961781]; SMG9 (IntAct/BioGRID) [PMID 32296183]; SOHLH1 (IntAct/BioGRID) [PMID 32296183]; SPAG8 (IntAct/BioGRID) [PMID 32296183]; STRA8 (IntAct/BioGRID) [PMID 32296183]; SUOX (IntAct/BioGRID) [PMID 32296183]; TBL3 (BioGRID) [PMID 33961781]; TCAF1 (BioGRID) [PMID 33961781]; TCEANC (IntAct/BioGRID) [PMID 32296183]; TEPSIN (IntAct/BioGRID) [PMID 32296183]; THOC1 (IntAct/BioGRID) [PMID 32296183]; TNPO2 (IntAct/BioGRID) [PMID 32296183]; TRIB3 (IntAct/BioGRID) [PMID 32296183].
CTAG1A interacts with TRIM32 (BioGRID) [PMID 33961781]; TRIM55 (IntAct/BioGRID) [PMID 31391242]; TRIM63 (IntAct/BioGRID) [PMID 31391242]; TSGA10IP (IntAct/BioGRID) [PMID 32296183]; TUBA1A (BioGRID) [PMID 33961781]; TUBA1C (BioGRID) [PMID 33961781]; TUBB8 (BioGRID) [PMID 33961781]; UBA52 (BioGRID) [PMID 33961781]; UBB (BioGRID) [PMID 33961781]; UBC (BioGRID) [PMID 33961781]; UBE2V1 (IntAct/BioGRID) [PMID 32296183]; UBL5 (IntAct/BioGRID) [PMID 32296183]; UBQLN1 (IntAct/BioGRID) [PMID 25416956, 32296183]; UBQLN2 (IntAct/BioGRID) [PMID 32296183]; USP20 (BioGRID) [PMID 32296183]; USP34 (BioGRID) [PMID 33961781]; VENTX (IntAct/BioGRID) [PMID 32296183]; WDR59 (BioGRID) [PMID 33961781]; WWOX (IntAct/BioGRID) [PMID 32296183]; ZNFX1 (BioGRID) [PMID 33961781]; ZNG1A (BioGRID) [PMID 33961781].